Transcription factor: MBD3 (methyl-CpG binding domain protein 3)
Species: Homo sapiens
Database: ChEA3 tissue library, upper GI
Content: genes co-expressed with the factor in samples of this tissue

Co-expressed genes (300):
ST6GALNAC4P1, VPS35P1, RP11-365D23.2, ZDHHC20P3, RP4-669P10.19, RP11-471J7.1, RP11-681H10.1, RP11-1152B5.1, RPL17P2, CTD-2265D6.2, RP11-485M7.1, NUFIP1P1, VN1R74P, RPS26P4, AC005307.3, FCRLA, AC079807.1, ABCF2, RAC1P5, CTD-2339M3.1, LDHAP4, RPL7AP4, RP11-383F6.1, FO538757.1, SERBP1P3,
RP1-228H13.2, SLC9A8, AC068724.1, RPL31P61, PRAMEF19, CCDC188, AC079922.2, PTPDC1, ELL3, NR2E1, KCNIP3, HNRNPA1P6, TBC1D10A, RP11-256G5.1, UBE2NL, RPL23AP73, HOXA9, AP4B1, RPS26P28, RP1-13D10.3, TLE3, IPO8P1, WDHD1, RP11-561N12.6, RAB28P3,
RP4-675G8.3, RNPEP, ATP5MC2P1, RHBDD3, NUBP1, ALDOAP1, RAB28P2, IGF1R, TMEM201, RP11-745A24.1, SCRIB, HNRNPA1P5, CD320, C4orf51, C6orf52, SLC6A5, CDC42EP4, SBF1, RP11-762I7.5, IKBIP, PRR16, GS1-309P15.4, DAB2IP, MFSD1P1, SRRT,
MTFR2, TIGD4, PLA2G4F, RPL3P1, ZNRF2, RP13-650G11.1, BCRP3, ETV7, TPPP, CAPN10, STK25, KAT14, AANAT, KRT10-AS1, TELO2, ATP13A1, CROCC, OXA1L, DHRS11, CTD-2515H24.1, CROCCP3, NDST1, FBRSL1, AMER1, KIRREL1,
RP11-39C10.1, DUSP8, KCNMB2, ENTR1, SNTA1, AC005300.5, BACE1, CBX6, MRM3, MDFI, CNOT12, TIPARP, ARHGEF18, RTKN2, AC241377.1, DNAJC11, RP11-235D19.2, ZNF184, SYCE1L, ZNF219, MINPP1, CARS1, NLGN4Y, PLEKHG5, FKBP8,
RP11-79P5.10, TEDC1, RASAL1, ARHGEF1, CREB3L2, FBXW5, PITPNM2, ALDH4A1, RPL37P3, RPL22P18, MSTN, ZKSCAN8P1, FMO4, ATE1OSP, TEKTIP1, KLRG1, FAAH, POGLUT2P1, GASK1A, SCAP, RP11-824M15.3, SMARCB1, MYH4, RP5-837I24.5, RPSAP52,
FBLL1, RAD51, RP11-543E8.2, H2BC9, NECTIN1, HPR, CCL25, ADCK2, RARS1P1, ADAMTS10, TRIP6, RPL36AP10, SDAD1, NEO1, FUCA2, DHX16, JAKMIP1, GHDC, NOP56P3, KIF1C, KIF25, CNBD1, RPL12P2, AC012066.1, ADAM23,
RTEL1, RP4-657E11.10, CAMK2N1, CRLF2, RPSAP54, MYOZ2, HMGB3P22, PPIAL4D, LRRC45, CAMSAP1, ZNF592, SPTBN5, GKAP1, FLAD1, PARP4P2, DNMT1, CSPG5, SHROOM2, PANX2, RPL5P9, RP11-270M14.1, RP3-337H4.6, RNF223, CLUH, RP11-219I21.1,
RNF112, SCAF1, RPL12P42, AMD1P4, RNPEPL1, TMEM79, SIPA1, ZNF358, CACNG8, ESPL1, HERC2, SH2B2, MEN1, PREX1, SREBF2, PKD2L2, TWF2, MOV10, SPRING1, MIDN, SH2D5, SV2A, GLTPD2, CUL1, HNRNPM,
STIM1, TCTN3, TENT4A, NCAPH, TMEM250, SKI, TSBP1, CAPN15, TEDC2, DOCK8, CEP170B, EPPK1, INCENP, PADI2, CNTNAP3P1, ZNF846, POLA2, INF2, RXRA, P2RY2, NOTCH1, GOLGA8VP, OR8B1P, TARS3, TARBP1,
INTS1, RPL31P28, GRK2, SLC61A1, RPL23AP66, TAS2R12P, SERINC4, SMIM45, HNRNPF, HR, TSLIG3B, PLPP7, C17orf100, SLFNL1, EXOC8, DNAJC5G, LONP1, KLK8, PCNX3, BICD2, RP11-446P9.1, TOX2, NMT1, MTND1P8, AKT1,
THAP4, ANKRD31, KIFC2, VEGFD, CDHR1, ZBTB7A, ACCS, AC073072.1, SLC7A1, TBL3, RP11-466F5.6, FZD2, CLTB, TSPYL4, SH3BP5L, ABR, MAFK, CKMT1B, PCIF1, PTK6, LPAR6, STK11IP, SART1, RP11-844P9.2, BRAF
